MIXL1 (Mix paired-like homeobox) (part 2 of 3)
Homo sapiens, GTRD 20.06

Method: at least one ChIP-seq meta-cluster of the factor in the promoter, -1000 to +100 bp from the transcription start site

Bound genes, continued:
ENSG00000258633, ENSG00000258665, ENSG00000258674, ENSG00000258677, ENSG00000258728, ENSG00000258790, ENSG00000258924, ENSG00000258941, ENSG00000258957, ENSG00000258999, ENSG00000259059, ENSG00000259060, ENSG00000259164, ENSG00000259235, ENSG00000259251, ENSG00000259347, ENSG00000259349, ENSG00000259424, ENSG00000259467, ENSG00000259474, ENSG00000259522, ENSG00000259564, ENSG00000259577, ENSG00000259579, ENSG00000259641,
ENSG00000259685, ENSG00000259687, ENSG00000259709, ENSG00000259738, ENSG00000259843, ENSG00000259867, ENSG00000259898, ENSG00000259992, ENSG00000260018, ENSG00000260156, ENSG00000260173, ENSG00000260209, ENSG00000260249, ENSG00000260282, ENSG00000260285, ENSG00000260352, ENSG00000260420, ENSG00000260430, ENSG00000260455, ENSG00000260498, ENSG00000260526, ENSG00000260608, ENSG00000260657, ENSG00000260669, ENSG00000260774,
ENSG00000260778, ENSG00000260782, ENSG00000260806, ENSG00000260914, ENSG00000260927, ENSG00000261029, ENSG00000261147, ENSG00000261220, ENSG00000261349, ENSG00000261420, ENSG00000261439, ENSG00000261471, ENSG00000261514, ENSG00000261553, ENSG00000261717, ENSG00000261832, ENSG00000262001, ENSG00000262099, ENSG00000262352, ENSG00000262481, ENSG00000262583, ENSG00000262660, ENSG00000262681, ENSG00000262691, ENSG00000262772,
ENSG00000262801, ENSG00000262879, ENSG00000263020, ENSG00000263809, ENSG00000263934, ENSG00000264057, ENSG00000264093, ENSG00000264404, ENSG00000264443, ENSG00000264488, ENSG00000264538, ENSG00000264630, ENSG00000264772, ENSG00000264920, ENSG00000265257, ENSG00000265758, ENSG00000266036, ENSG00000266202, ENSG00000266501, ENSG00000266575, ENSG00000266929, ENSG00000266969, ENSG00000266973, ENSG00000266997, ENSG00000267001,
ENSG00000267036, ENSG00000267084, ENSG00000267110, ENSG00000267140, ENSG00000267173, ENSG00000267174, ENSG00000267179, ENSG00000267239, ENSG00000267261, ENSG00000267280, ENSG00000267314, ENSG00000267334, ENSG00000267360, ENSG00000267477, ENSG00000267490, ENSG00000267518, ENSG00000267658, ENSG00000267699, ENSG00000267740, ENSG00000267750, ENSG00000267986, ENSG00000268061, ENSG00000268230, ENSG00000268643, ENSG00000268744,
ENSG00000268750, ENSG00000268858, ENSG00000268870, ENSG00000268889, ENSG00000269026, ENSG00000269038, ENSG00000269054, ENSG00000269139, ENSG00000269476, ENSG00000269533, ENSG00000269749, ENSG00000269921, ENSG00000269968, ENSG00000270299, ENSG00000270344, ENSG00000270354, ENSG00000270419, ENSG00000270435, ENSG00000270562, ENSG00000270694, ENSG00000271040, ENSG00000271049, ENSG00000271220, ENSG00000271430, ENSG00000271495,
ENSG00000271741, ENSG00000271849, ENSG00000271853, ENSG00000271888, ENSG00000271938, ENSG00000272146, ENSG00000272162, ENSG00000272172, ENSG00000272259, ENSG00000272273, ENSG00000272277, ENSG00000272384, ENSG00000272438, ENSG00000272459, ENSG00000272502, ENSG00000272556, ENSG00000272562, ENSG00000272645, ENSG00000272662, ENSG00000272663, ENSG00000272721, ENSG00000272741, ENSG00000272752, ENSG00000272822, ENSG00000272869,
ENSG00000272896, ENSG00000272916, ENSG00000272933, ENSG00000273004, ENSG00000273015, ENSG00000273062, ENSG00000273084, ENSG00000273106, ENSG00000273154, ENSG00000273155, ENSG00000273171, ENSG00000273179, ENSG00000273297, ENSG00000273345, ENSG00000273432, ENSG00000273654, ENSG00000273674, ENSG00000273734, ENSG00000274086, ENSG00000274259, ENSG00000274322, ENSG00000274430, ENSG00000274446, ENSG00000274562, ENSG00000274760,
ENSG00000275198, ENSG00000275395, ENSG00000275406, ENSG00000275468, ENSG00000275559, ENSG00000275630, ENSG00000275646, ENSG00000275688, ENSG00000275944, ENSG00000275981, ENSG00000276089, ENSG00000276141, ENSG00000276386, ENSG00000276470, ENSG00000276784, ENSG00000276805, ENSG00000276991, ENSG00000277072, ENSG00000277112, ENSG00000277524, ENSG00000277653, ENSG00000277922, ENSG00000278013, ENSG00000278039, ENSG00000278050,
ENSG00000278077, ENSG00000278144, ENSG00000278400, ENSG00000278773, ENSG00000278922, ENSG00000278953, ENSG00000278983, ENSG00000279021, ENSG00000279109, ENSG00000279122, ENSG00000279140, ENSG00000279174, ENSG00000279221, ENSG00000279253, ENSG00000279306, ENSG00000279368, ENSG00000279407, ENSG00000279446, ENSG00000279488, ENSG00000279546, ENSG00000279613, ENSG00000279650, ENSG00000279663, ENSG00000279742, ENSG00000279755,
ENSG00000279799, ENSG00000279833, ENSG00000279840, ENSG00000279852, ENSG00000279859, ENSG00000279865, ENSG00000279886, ENSG00000279901, ENSG00000279939, ENSG00000279983, ENSG00000280020, ENSG00000280028, ENSG00000280040, ENSG00000280050, ENSG00000280068, ENSG00000280129, ENSG00000280139, ENSG00000280151, ENSG00000280233, ENSG00000280303, ENSG00000280331, ENSG00000280349, ENSG00000280357, ENSG00000280400, ENSG00000280453,
ENSG00000280571, ENSG00000280607, ENSG00000280671, ENSG00000280734, ENSG00000280987, ENSG00000281126, ENSG00000281162, ENSG00000281311, ENSG00000281656, ENSG00000282199, ENSG00000282804, ENSG00000282870, ENSG00000282988, ENSG00000282996, ENSG00000283156, ENSG00000283162, ENSG00000283189, ENSG00000283196, ENSG00000283208, ENSG00000283245, ENSG00000283352, ENSG00000283528, ENSG00000283590, ENSG00000283619, ENTPD3-AS1,
ENTPD5, ENTPD6, ENTPD8, ENTR1, ENTREP3, ENY2, EOGT, EOLA2, EOLA2-DT, EP300, EP400, EP400P1, EPAS1, EPB41L3, EPB41L4B, EPC1, EPC1-AS1, EPCAM, EPCIP-AS1, EPHA1, EPHA2, EPHB3, EPHB4, EPHB6, EPHX1,
EPHX2, EPM2A, EPM2A-DT, EPM2AIP1, EPN1, EPOR, EPRS1, EPS15, EPS15L1, EPS8, EPS8L2, EPS8L3, ERAP1, ERBB2, ERCC1, ERCC2, ERCC4, ERCC5, ERCC6L2, ERCC6L2-AS1, ERF, ERFE, ERH, ERLEC1, ERLIN2,
ERMARD, ERMP1, ERN1, ERP44, ERRFI1, ESAM, ESAM-AS1, ESCO1, ESCO2, ESD, ESF1, ESPL1, ESPN, ESRP1, ESRP2, ESRRA, ESS2, ESYT1, ESYT3, ETFA, ETFBKMT, ETV2, ETV4, EVA1A, EVA1B,
EVI5, EVI5L, EVL, EXD1, EXD2, EXD3, EXO1, EXO5, EXOC1, EXOC2, EXOC3L1, EXOC3L4, EXOC6B, EXOSC3, EXOSC4, EXOSC5, EXOSC6, EXOSC9, EXT1, EXTL2, EXTL3, EYA3, EYS, EZH1, F10,
F12, F13B, F2, F3, F5, F7, FA2H, FAAH, FAAH2, FAAP100, FABP1, FABP5P3, FADS1, FADS2, FAF1, FAF2, FAH, FAHD1, FAM107B, FAM117B, FAM120B, FAM131A, FAM133B, FAM135B, FAM13A,
FAM13B, FAM151B, FAM151B-DT, FAM162A, FAM168A, FAM171A2, FAM174C, FAM185A, FAM186A, FAM187A, FAM193B, FAM20C, FAM217B, FAM21EP, FAM220A, FAM222A-AS1, FAM227A, FAM227B, FAM228B, FAM237A, FAM241B, FAM24B, FAM3B, FAM3C, FAM47E,
FAM47E-STBD1, FAM86B3P, FAM86GP, FAM86JP, FAM86KP, FAM8A1, FAM91A1, FAN1, FANCA, FANCD2, FANCL, FANCM, FAR2-AS1, FARP2, FARSA, FAS, FASN, FASTK, FASTKD1, FASTKD4, FASTKD5, FAT1, FAT3, FAU, FBLL1,
FBN3, FBRS, FBXL12, FBXL14, FBXL17, FBXL18, FBXL2, FBXL20, FBXL4, FBXL5, FBXL8, FBXL9P, FBXO17, FBXO2, FBXO22, FBXO28, FBXO30, FBXO31, FBXO32, FBXO34, FBXO34-AS1, FBXO36, FBXO38, FBXO4, FBXO42,
FBXO44, FBXO45, FBXO46, FBXO48, FBXO6, FBXO9, FBXW2, FBXW4, FBXW7, FBXW9, FCF1, FCGRT, FCHO1, FCHSD1, FCRL3-AS1, FDFT1, FDPS, FDXACB1, FDXR, FEM1A, FEM1B, FER, FERMT1, FERMT2, FERMT3,
FEZF1, FEZF1-AS1, FGA, FGD4, FGD6, FGF12-AS2, FGF17, FGF18, FGF20, FGFR2, FGFR4, FGFRL1, FGL1, FHAD1, FHL1P1, FHL3, FILIP1L, FIRRE, FIRRM, FIS1, FKBP10, FKBP15, FKBP1A, FKBP3, FKBP7,
FKBPL, FLAD1, FLJ33534, FLJ38576, FLNA, FLOT1, FLRT3, FLT3LG, FLVCR2, FLYWCH1, FMC1-LUC7L2, FMNL3, FMO2, FMR1, FMR1-AS1, FN1, FNDC3A, FNDC3B, FNIP2, FNTA, FO704657.1, FOCAD, FOCAD-AS1, FOS, FOSL2,
FOSL2-AS1, FOXA2, FOXA3, FOXJ3, FOXK2, FOXM1, FOXN2, FOXN3, FOXN3-AS1, FOXO4, FOXP1, FOXP4, FOXP4-AS1, FOXQ1, FRA10AC1, FRAT1, FRG1, FRG1-DT, FRG1BP, FRG1CP, FRG1HP, FRK, FRMD3, FRMD4B, FRMD6-AS1,
FRS2, FRS3, FRY, FSD1, FSIP2, FST, FTCD, FTL, FTO, FTSJ3, FTX, FUS, FUT5, FUT6, FXN, FYN, FZD4, FZD4-DT, FZD5, FZR1, G2E3, G6PC1, G6PC3, G6PD, GAB2,
GABARAP, GABRE, GADD45A, GADD45B, GADD45GIP1, GAK, GAL3ST1, GALK1, GALK2, GALM, GALNS, GALNT11, GALNT12, GALNT4, GALNT7, GALT, GAN, GANAB, GANC, GAPDH, GAPVD1, GARS1, GAS2, GAS2L3, GAS7,
GATA6, GATA6-AS1, GATAD1, GATAD2A, GATAD2B, GATB, GATC, GBA1, GCA, GCC1, GCC2-AS1, GCFC2, GCHFR, GCLC, GCNT2, GCNT3, GDAP1, GDF15, GDF5, GDF9, GDI2, GEMIN4, GEMIN5, GEMIN7, GET1,
GET3, GET4, GFI1, GFM1, GFM2, GFOD2, GFPT1, GGA1, GGA3, GGACT, GGH, GGPS1, GGT1, GGT7, GHDC, GHET1, GHITM, GHR, GIN1, GINS1, GINS3, GINS4, GIPC1, GIPC2, GIT1,
GJB1, GLB1L, GLDC, GLE1, GLG1, GLIPR1L1, GLIS2, GLIS2-AS1, GLOD4, GLOD5, GLRA1, GLRA2, GLRX, GLRX3, GLRX5, GLS2, GLT8D2, GLTC1, GLTPD2, GLUD1, GLUD1P2, GLUD1P3, GLUL, GLYATL1, GLYATL1-AS1,
GLYCTK, GLYR1, GMCL1, GMEB2, GMFB, GMPS, GNA12, GNAI2, GNAL, GNAS, GNB1, GNB1-DT, GNB1L, GNB4, GNB5, GNE, GNG4, GNG5, GNG7, GNL2, GNL3, GNPDA2, GNS, GOLGA4, GOLGA4-AS1,
GOLGA6A, GOLGA7, GOLGA7B, GOLGA7B-DT, GOLGA8A, GOLGA8B, GOLPH3L, GON4L, GORAB, GORAB-AS1, GORASP1, GOSR1, GOT1, GOT1-DT, GOT2, GP2, GPAA1, GPALPP1, GPANK1, GPATCH3, GPATCH4, GPBP1L1, GPCPD1, GPD1, GPER1,
GPHRA, GPKOW, GPLD1, GPN2, GPN3, GPR108, GPR146, GPR156, GPR158, GPR160, GPR162, GPR19, GPR199P, GPR37L1, GPR39, GPR6, GPRC5B, GPRC5C, GPS1, GPS2, GPT2, GPX1, GPX2, GPX3, GPX4,
GRAMD1A, GRAMD2B, GREB1, GREB1L, GREB1L-DT, GRIA2, GRIK4, GRIPAP1, GRK2, GRK4, GRK6, GRM1, GRM2, GRM8, GRN, GRPEL2, GRPR, GRSF1, GSAP, GSDMD, GSE1, GSKIP, GSN, GSPT1, GSR,
GSTA4, GSTCD, GSTK1, GSTO1, GSX1, GTF2A1, GTF2A1-AS1, GTF2B, GTF2E2, GTF2F1, GTF2F2, GTF2H2C, GTF2H3, GTF2H4, GTF2IP12, GTF2IP4, GTF2IRD1P1, GTF3A, GTF3C1, GTF3C3, GTF3C5, GTPBP2, GTPBP4, GTPBP8, GUCD1,
GUCY1A2, GUCY2C, GUF1, GUSB, GUSBP1, GUSBP11, GUSBP2, GVQW3, GXYLT1, GYS1, GZF1, H1-0, H1-10, H1-4, H1-9P, H2AC14, H2AC15, H2AC17, H2AC20, H2AC6, H2AC7, H2AX, H2BC14, H2BC15, H2BC17,
H2BC21, H2BC4, H2BC7, H3-3A, H3C10, H3C12, H3C9P, H3P41, H3P9, H4C12, H4C16, H4C3, H4C5, H4C8, H6PD, HAAO, HADHA, HADHB, HAGH, HAL, HAPLN1, HAPSTR1, HARS1, HARS2, HAT1,
HAUS3, HAUS4, HAUS5, HAUS5-DT, HAUS6, HAUS8, HAVCR1, HAVCR2, HAX1, HBEGF, HBP1, HBS1L, HBZP1, HCFC2, HCG15, HCG20, HCG25, HCG27, HCG9, HCN1, HCN3, HDAC2, HDAC4, HDAC4-AS1, HDAC5,
HDDC3, HDGF, HDGFL2, HDLBP, HEATR1, HEBP2, HECTD1, HEG1, HELB, HELQ, HELZ, HEMK1, HEMK2, HERC2P2, HERC3, HERC4, HERC5, HERPUD1, HERPUD2, HERPUD2-AS1, HES1, HEXB, HEXD, HEXIM1, HEXIM2,
HEXIM2-AS2, HGD, HGFAC, HGH1, HGS, HHATL, HHEX, HIBCH, HID1, HIF1A, HIF1AN, HIGD1A, HIKESHI, HINT1, HINT2, HINT3, HIP1, HIPK3, HIRA, HISLA, HIVEP2, HJV, HK2, HK2-DT, HLA-DMA,
HLTF, HM13, HM13-IT1, HMBOX1, HMCN1, HMG20B, HMGA1, HMGB1, HMGB2, HMGN3, HMGXB3, HMOX2, HNF1A, HNF1A-AS1, HNF4A, HNF4A-AS1, HNMT, HNRNPA1, HNRNPA2B1, HNRNPAB, HNRNPDL, HNRNPF, HNRNPH1, HNRNPH3, HNRNPK,
HNRNPL, HNRNPLL, HNRNPU, HOATZ, HOMEZ, HOOK2, HOOK3, HOXA13, HOXA4, HOXA5, HOXB5, HP, HPCAL1, HPD, HPN, HPR, HPX, HRCT1, HRG, HRH3, HROB, HS1BP3, HS1BP3-IT1, HS3ST2, HS3ST3B1,
HSBP1, HSD17B1-AS1, HSD17B11, HSD17B12, HSD17B14, HSD17B2, HSD17B6, HSD17B7, HSD17B7P2, HSD17B8, HSD3B7, HSD52, HSDL2, HSF2BP, HSF4, HSP90AA1, HSP90AB1, HSPA1A, HSPA1B, HSPA1L, HSPA2, HSPA2-AS1, HSPA5, HSPA5-DT, HSPA6,
HSPA8, HSPB1, HSPB7, HSPBP1, HTD2, HTR1A, HTR5A, HTRA2, HTT, HTT-AS, HUS1, HYAL2, HYAL4, HYCC2, HYOU1, IARS1, ICAM1, ICAM4-AS1, ICAM5, ICE2, ID1, ID2, ID2-AS1, ID3, IDH1,
IDH2, IDH3A, IDH3B, IER2, IER3, IER5, IER5L, IFI35, IFIH1, IFIT3, IFITM2, IFRD2, IFT122, IFT20, IFT22, IFT38, IFT46, IFT54, IFT56, IFT74, IFT74-AS1, IFT80, IFT81, IFTAP, IGF1R,
IGF2, IGF2BP2-AS1, IGF2BP3, IGFBP3, IGFL4, IGHMBP2, IGKV6D-41, IGLV1-36, IGLV1-51, IGLV6-57, IGSF10, IGSF23, IGSF9, IKBKG, IKZF3, IKZF5, IL13RA1, IL16, IL17RB, IL18R1, IL1R1, IL23A, IL34, IL4I1, IL5,
IL6, IL6R, ILF3, ILF3-DT, ILK, IMMP2L, IMP3, IMPA2, IMPDH2, INAVA, INCENP, ING1, ING2, ING4, ING5, INHBE, INO80B, INO80B-WBP1, INO80C, INPP5D, INPP5F, INSIG2, INSR, INTS1, INTS10,
INTS12, INTS14, INTS15, INTS2, INTS5, INTS6, INTS6-AS1, INTS7, INTS9, INVS, IP6K2, IPO11, IPO13, IPO4, IPO7, IPO8, IPPK, IQCE, IQCH-AS1, IQCK, IQGAP1, IQGAP2, IQSEC1, IRAG1-AS1, IRAK4,
IREB2, IRF1, IRF2, IRF2-DT, IRF2BP1, IRF2BPL, IRS1, IRX5, ISCA2, ISCU, ISG15, ISG20L2, ISLR2, ISM2, IST1, ISY1, ISY1-RAB43, ITCH, ITFG1, ITGA1, ITGA3, ITGA5, ITGA6, ITGA8, ITGA9,
ITGA9-AS1, ITGAL, ITGB1-DT, ITGB2, ITGB4, ITGB5, ITGB8, ITIH1, ITIH5, ITK, ITLN2, ITM2A, ITM2B, ITPR1, ITPR1-DT, ITPR2, IVNS1ABP, IZUMO4, JADE1, JADE2, JAG1, JAGN1, JAML, JKAMP, JMJD1C,
JMJD4, JMJD6, JPT1, JPX, JSRP1, JTB, JTB-DT, JUNB, JUP, KANK1, KANK1-AS1, KANK2, KANSL1, KANSL1-AS1, KANSL2, KANSL3, KARS1, KAT5, KAT6A, KAT6B, KAT8, KATNA1, KATNB1, KAZALD1, KBTBD2,
KBTBD4, KBTBD7, KBTBD8, KCNB1, KCNC1, KCNH6, KCNIP2, KCNIP2-AS1, KCNIP3, KCNJ11, KCNK12, KCNQ1OT1, KCTD14, KCTD18, KCTD21, KCTD5, KCTD6, KCTD7, KCTD9, KDELR2, KDM1A, KDM2A, KDM3A, KDM3B, KDM4B,
KDM4D, KDM5A, KDM5B, KDM5C, KDM6A, KDSR, KEAP1, KHDC4, KHK, KHNYN, KHSRP, KIAA0319, KIAA0319L, KIAA0513, KIAA1143, KIAA1217, KIAA1958, KICS2, KIDINS220, KIF12, KIF13A, KIF13B, KIF15, KIF16B, KIF18B,
KIF1B, KIF20A, KIF22, KIF27, KIF2A, KIF2C, KIF3B, KIF5B, KIF6, KIFC1, KIFC2, KIFC3, KLB, KLC2, KLF10, KLF11, KLF6, KLHDC10, KLHDC2, KLHDC4, KLHDC7A, KLHDC8B, KLHL12, KLHL2, KLHL20,
KLHL21, KLHL22, KLHL25, KLHL28, KLHL5, KLKB1, KLLN, KMO, KMT2A, KMT2C, KMT2D, KMT5A, KNL1, KNOP1, KNSTRN, KPNA3, KPNA4, KPNA6, KPTN, KRABD3, KRAS, KRI1, KRIT1, KRR1, KRT18,
KRT7, KRT7-AS, KRT8, KRTAP3-1, KRTAP5-9, KRTCAP2, KRTDAP, KSR1, L3HYPDH, L3MBTL1, LACC1, LACTB2, LACTB2-AS1, LACTBL1, LAMB2, LAMP1, LAMP2, LAMP3, LAMTOR1, LAMTOR3, LAMTOR5, LAMTOR5-AS1, LAPTM4A, LARGE1, LARGE1-AS1,
LARP1, LARP4, LARS1, LARS2, LAS1L, LASP1, LATS1, LATS2, LBR, LBX2-AS1, LCAT, LCDR, LCK, LCMT1, LCMT1-AS1, LCMT2, LCN8, LDB1, LDHA, LDLR, LDLRAD4, LEAP2, LEMD2, LEMD3, LENG9,
LEO1, LEPROTL1, LETM1, LGALS8, LGALS8-AS1, LGR4, LGR5, LHFPL4, LHFPL5, LHX3, LIAS, LIF-AS2, LIG3, LIG4, LIMA1, LIMK2, LIMS1, LIN28B, LIN54, LIN7A, LIN7B, LINC-PINT, LINC00112, LINC00114, LINC00216,
LINC00222, LINC00229, LINC00240, LINC00254, LINC00339, LINC00345, LINC00479, LINC00485, LINC00523, LINC00620, LINC00652, LINC00667, LINC00680, LINC00685, LINC00853, LINC00863, LINC00869, LINC00870, LINC00881, LINC00886, LINC00907, LINC00957, LINC01089, LINC01101, LINC01124,
LINC01128, LINC01132, LINC01140, LINC01234, LINC01270, LINC01275, LINC01291, LINC01293, LINC01322, LINC01398, LINC01409, LINC01426, LINC01484, LINC01485, LINC01506, LINC01547, LINC01549, LINC01569, LINC01586, LINC01600, LINC01623, LINC01635, LINC01671, LINC01767, LINC01775,
LINC01780, LINC01820, LINC01829, LINC01831, LINC01843, LINC01844, LINC01902, LINC01909, LINC01962, LINC01970, LINC02008, LINC02015, LINC02029, LINC02068, LINC02093, LINC02166, LINC02168, LINC02193, LINC02210, LINC02210-CRHR1, LINC02243, LINC02259, LINC02323, LINC02331, LINC02351,
LINC02352, LINC02363, LINC02366, LINC02371, LINC02410, LINC02453, LINC02454, LINC02458, LINC02481, LINC02499, LINC02518, LINC02522, LINC02532, LINC02535, LINC02569, LINC02593, LINC02614, LINC02709, LINC02733, LINC02739, LINC02777, LINC02800, LINC02880, LINC02920, LINC02944,
LINC02965, LINC02980, LINC02985, LINC03009, LINC03011, LINC03051, LINC03064, LINC03143, LINC03146, LINGO1-AS1, LIPT1, LITAFD, LITATS1, LIX1, LLGL2, LMAN2, LMBR1, LMBRD2, LMCD1, LMF2, LMNA, LMNTD2, LMO1, LMO7, LMO7-AS1,
LMTK2, LNC-LBCS, LNCATV, LNPEP, LNX2, LOC100128362, LOC100128770, LOC100130137, LOC100130612, LOC100131496, LOC100288637, LOC100419318, LOC100419572, LOC100420879, LOC100505942, LOC100505985, LOC100507053, LOC100507250, LOC100652967, LOC101927344, LOC101927413, LOC101927468, LOC101927511, LOC101927702, LOC101927822,
LOC101927993, LOC101928565, LOC101928893, LOC101928894, LOC101929408, LOC101929488, LOC101929566, LOC101929609, LOC101929657, LOC101929698, LOC102723305, LOC102723324, LOC102724087, LOC105369167, LOC105370777, LOC105370921, LOC105371062, LOC105371240, LOC105372165, LOC105372295, LOC105372430, LOC105372705, LOC105374235, LOC105374308, LOC105375781,
LOC105375992, LOC105377261, LOC105377329, LOC107984643, LOC107984851, LOC112267969, LOC124900192, LOC124900193, LOC124900275, LOC124900322, LOC124900372, LOC124900399, LOC124900476, LOC124901355, LOC124901405, LOC124901582, LOC124902280, LOC124902453, LOC124903031, LOC124903567, LOC124903629, LOC124904048, LOC124904072, LOC124904154, LOC124904242,
LOC124904642, LOC124904686, LOC124904769, LOC124906194, LOC124909425, LOC127814295, LOC158434, LOC284788, LOC388282, LOC642474, LOC730668, LONP1, LONP2, LONRF1, LOX, LOXHD1, LPAR6, LPCAT3, LPGAT1, LPGAT1-AS1, LPIN2, LPIN3, LPXN, LRAT, LRIF1,
LRIG2-DT, LRMDA, LRP1, LRP10, LRP12, LRP3, LRP4, LRP4-AS1, LRP6, LRR1, LRRC1, LRRC23, LRRC27, LRRC28, LRRC37A3, LRRC37A5P, LRRC40, LRRC46, LRRC47, LRRC51, LRRC59, LRRC71, LRRC75B, LRRC9, LRRFIP2,
LRSAM1, LSAMP, LSG1, LSM10, LSM11, LSM12, LSM14B, LSM4, LSM5, LSM7, LSP1P4, LSR, LTA4H, LTAP1, LTB4R2, LTBP1, LTBP3, LTBP4, LTBR, LTO1, LUC7L, LUC7L2, LUC7L3, LURAP1L, LY6G5C,
LYAR, LYPLA1, LYPLA2, LYRM1, LYRM7, LYRM9, LYSMD1, LYSMD4, LYZ, LZIC, LZTR1, LZTS3, MAB21L3, MACF1, MAD1L1, MAD2L1BP, MAD2L2, MAF, MAFA, MAFF, MAFG, MAFK, MAG, MAGI1, MAGI1-IT1,
MAGI2-AS3, MAGOH, MAGOH-DT, MAGOHB, MAHAC, MALAT1, MALSU1, MALT1, MAMDC2, MAML1, MAML2, MAML3, MAN1A1, MAN2A1, MAN2B2, MAN2C1, MANBAL, MANEA-DT, MANSC1, MAP1LC3B, MAP1S, MAP2, MAP2K1, MAP2K2, MAP2K3,
MAP2K5, MAP2K5-DT, MAP2K7, MAP3K11, MAP3K13, MAP3K14, MAP3K2, MAP3K3, MAP3K4-AS1, MAP3K7, MAP3K8, MAP3K9, MAP3K9-DT, MAP4K3, MAPDA, MAPK11, MAPK12, MAPK14, MAPK1IP1L, MAPK6, MAPK6-DT, MAPK8, MAPK8IP1, MAPK8IP2, MAPK8IP3,
MAPKAP1, MAPKAPK5, MAPKAPK5-AS1, MAPKBP1, MAPRE2, MARCHF2, MARCHF3, MARCHF4, MARCHF6, MARCHF6-DT, MARCHF7, MARCHF8, MARK2, MARK4, MARS1, MARS2, MASP1, MASP2, MAST3, MASTL, MAT1A, MAT2B, MATCAP2, MATK, MATR3,
MAX, MAZ, MB, MBD1, MBD4, MBD6, MBL2, MBNL1, MBNL3, MBTD1, MBTPS1, MBTPS2, MC3R, MC5R, MCAT, MCC, MCCC1, MCEE, MCF2L, MCM10, MCM3AP, MCM4, MCM7, MCM8, MCM8-AS1,
MCOLN1, MCRIP1, MCTP1, MCTS1, MCU, MDC1, MDH1, MDM4, MDN1, MDP1, MEAF6, MEAK7, MED1, MED12L, MED15, MED15P9, MED22, MED23, MED24, MED26, MED29, MED4, MED7, MEF2A, MEF2C,
MEF2D, MEGF11, MEGF8, MEIOB, MEIS1, MEIS2, MELTF, MELTF-AS1, MEMO1, MEP1A, MEPCE, MERTK, MESD, MEST, MET, METAP1D, METAP2, Metazoa_SRP, METRNL, METTL1, METTL14, METTL14-DT, METTL15, METTL16, METTL18,
METTL21A, METTL23, METTL25, METTL25B, METTL27, METTL2A, METTL2B, METTL3, METTL4, METTL9, MEX3C, MFAP1, MFF, MFF-DT, MFN1, MFNG, MFSD11, MFSD8, MGA, MGAT1, MGAT2, MGAT5, MGAT5B, MGME1, MGRN1,
MGST1, MGST2, MGST3, MHENCR, MIA2, MIA3, MIATNB, MICB, MICU1, MIDEAS, MIEF2, MIEN1, MIGA1, MIGA2, MIMT1, MINDY1, MINDY2, MINDY2-DT, MINK1, MIR100HG, MIR101-2, MIR1224, MIR1243, MIR1289-1, MIR1302-3,
MIR1322, MIR145, MIR191, MIR193BHG, MIR194-2HG, MIR2113HG, MIR22HG, MIR300, MIR3124, MIR3142HG, MIR3155B, MIR3178, MIR3180-4, MIR3180-5, MIR3190, MIR3912, MIR3913-1, MIR3928, MIR3936HG, MIR4258, MIR429, MIR4300HG, MIR4317, MIR4421, MIR4437,
MIR4453HG, MIR4458HG, MIR4470, MIR4479, MIR449C, MIR4515, MIR4519, MIR4521, MIR4522, MIR4638, MIR4672, MIR4673, MIR4697HG, MIR4716, MIR4727, MIR4999, MIR5091, MIR5093, MIR5188, MIR548AL, MIR548H2, MIR549A, MIR5588, MIR5694, MIR5696,
MIR5707, MIR5708, MIR6081, MIR6089, MIR618, MIR638, MIR6728, MIR6780A, MIR6781, MIR6790, MIR7-3, MIR7-3HG, MIR762HG, MIR7973-1, MIR9-3HG, MIR99AHG, MIRLET7I, MIRLET7IHG, MIS12, MIS18A, MIS18BP1, MISFA, MISO1, MITD1, MIX23,
MIXL1, MKKS, MKNK1, MKNK2, MKRN1, MKRN2, MKS1, MLEC, MLF2, MLH1, MLH3, MLLT1, MLST8, MLXIPL, MMACHC, MMD, MMP11, MMP15, MMS22L, MMUT, MNAT1, MND1, MNS1, MNT, MOB1A,
MOB3A, MOB4, MOCS1, MOGS, MOK, MORC2, MORC4, MORF4L2, MORN1, MOV10L1, MPC1, MPC2, MPDU1, MPDU1-AS1, MPDZ, MPHOSPH10, MPHOSPH6, MPHOSPH9, MPIG6B, MPLKIP, MPP1, MPP2, MPPE1, MPST, MRAS,
MRC2, MREG, MRFAP1, MRM3, MRO, MROH3P, MRPL1, MRPL10, MRPL11, MRPL12, MRPL14, MRPL15, MRPL16, MRPL18, MRPL19, MRPL20, MRPL20-AS1, MRPL21, MRPL22, MRPL24, MRPL27, MRPL28, MRPL3, MRPL30, MRPL32,
MRPL33, MRPL36, MRPL38, MRPL39, MRPL40, MRPL41, MRPL44, MRPL45, MRPL46, MRPL49, MRPL51, MRPL52, MRPL55, MRPL57, MRPL9, MRPS10, MRPS12, MRPS15, MRPS16, MRPS17, MRPS18B, MRPS18C, MRPS2, MRPS21, MRPS22,
MRPS23, MRPS25, MRPS28, MRPS31, MRPS31P5, MRPS34, MRPS5, MRRF, MRTFA, MSC-AS1, MSH5, MSH5-SAPCD1, MSI2, MSL2, MSRB1, MSRB2, MST1, MST1L, MSTO1, MSX1, MT2A, MTA1, MTARC2, MTCL2, MTCO3P47,
MTDH, MTERF1, MTERF3, MTERF4, MTF2, MTFMT, MTFP1, MTFR1, MTG1, MTG2, MTHFD1, MTHFD1L, MTHFD2, MTIF2, MTM1, MTMR10, MTMR11, MTMR4, MTMR9, MTNAP1, MTO1, MTOR, MTRES1, MTRF1, MTRF1L,
MTRFR, MTSS2, MTTP, MTUS1, MTX3, MUC13, MUC6, MUCL1, MUL1, MUTYH, MVB12A, MVB12B, MVD, MVK, MXD3, MXI1, MXRA7, MYADM, MYBL2, MYCBP, MYCBP2, MYCBP2-AS1, MYCBPAP, MYDGF, MYG1,
MYH10, MYL6, MYLIP, MYNN, MYO15A, MYO15B, MYO18A, MYO19, MYO1B, MYO1B-AS1, MYO1C, MYO1E, MYO3B-AS1, MYO9B, MYOF, MYOM3, MYRFL, MZT1, MZT2B, N4BP1, N4BP2, N4BP2L2, NAA20, NAA25, NAA35,
NAA38, NAA40, NAALADL2, NABP1, NABP2, NADK2, NAE1, NAF1, NAGA, NAGLU, NAGPA, NALT1, NANOGP8, NANOS1, NANP, NANS, NAP1L1, NAPEPLD, NAPG, NAT1, NAT10, NAT14, NAT8, NAT9, NATD1,
NBAS, NBEAL1, NBPF11, NBPF25P, NBR2, NCAPD2, NCAPG, NCAPH, NCAPH2, NCBP2-AS1, NCBP3, NCDN, NCK1, NCK1-DT, NCMAP, NCOA2, NCOA3, NCOA4, NCOA5, NCOA7, NCOR1, NCOR2, NCSTN, NDC80, NDOR1,
NDST1, NDST2, NDUFA10, NDUFA11, NDUFA12, NDUFA13, NDUFA6, NDUFA6-DT, NDUFA9, NDUFAB1, NDUFAF1, NDUFAF3, NDUFAF4, NDUFAF5, NDUFB10, NDUFB3, NDUFB6, NDUFC1, NDUFC2, NDUFC2-KCTD14, NDUFS1, NDUFS2, NDUFS3, NDUFS4, NDUFS6,
NDUFS7, NDUFS8, NDUFV2, NDUFV3, NEAT1, NECAP1, NECAP2, NECTIN2, NECTIN3, NEDD1, NEDD4, NEDD4L, NEDD9, NEGR1, NEK1, NEK10, NEK2, NEK2-DT, NEK3, NEK4, NEK5, NEK7, NEK8, NELFA, NELFCD,
NEMF, NET1, NEU1, NEU3, NEURL2, NEURL3, NEUROD4, NFAT5, NFATC2IP, NFATC3, NFE2L2, NFIA, NFIB, NFIC, NFIX, NFKB1, NFKB2, NFKBIA, NFKBIB, NFKBID, NFKBIL1, NFKBIZ, NFS1, NGEF, NGLY1,
NHERF1, NHLRC1, NHLRC2, NHLRC3, NHSL1, NIBAN3, NICN1, NIF3L1, NIFK-AS1, NIN, NINJ1, NINJ2, NIPAL1, NIPBL, NIPSNAP2, NKAIN1, NKAIN4, NKAP, NKAPD1, NKAPP1, NKD1, NKIRAS2, NLE1, NLGN2, NLN,
NLRC4, NLRC5, NLRX1, NME1, NME1-NME2, NME2, NME6, NMNAT1, NMRAL1, NMT1, NNT, NOA1, NOAZFP, NOC3L, NOC4L, NODAL, NOL10, NOL12, NOL3, NOL4L, NOL6, NOL7, NOL8, NOL9, NOM1,
NOMO1, NOMO3, NONO, NOP10, NOP14, NOP16, NOP53, NOP58, NOP9, NORAD, NOSIP, NOTCH1, NOTCH2P1, NOTUM, NOXA1, NPC1L1, NPC2, NPDC1, NPHP3, NPHP3-ACAD11, NPHS1, NPLOC4, NPM1, NPPA-AS1, NPPB,
NPR1, NPR3, NPSR1-AS1, NPTN, NPTX1, NPW, NQO1-AS1, NQO2, NQO2-AS1, NR0B2, NR1D1, NR1D2, NR1H2, NR1H3, NR1I3, NR2C2, NR2F2, NR2F2-AS1, NR2F6, NR3C1, NR5A2, NR6A1, NRAS, NRAV, NRBP2,
NRDC, NREP, NRF1, NRIP1, NRIP3, NRP1, NRSN2, NRSN2-AS1, NSA2, NSD3, NSFL1C, NSL1, NSMCE1, NSMCE1-DT, NSMCE2, NSMCE4A, NSMF, NSUN3, NSUN4, NSUN5, NSUN6, NT5C, NT5C3A, NT5DC3, NTAN1,
NUAK2, NUB1, NUCLEOLIN, NUDC, NUDCD1, NUDT13, NUDT22, NUDT3, NUDT7, NUDT9, NUF2, NUFIP1, NUFIP2, NUMA1, NUP107, NUP155, NUP214, NUP35, NUP37, NUP43, NUP54, NUP58, NUP62, NUP88, NUP93,
NUP93-DT, NUS1, NUTM1, NUTM2A-AS1, NUTM2B-AS1, NVL, NXN, NYAP2, NYNRIN, OASL2P, OAT, OAZ1, OAZ2, OAZ3, OBSCN, OBSCN-AS1, OCIAD1, ODAD3, ODAD4, ODC1, OGA, OGDH, OGDHL, OGFOD3, OGT,
OIP5-AS1, OLFM1, OLFM2, OLFML3, OMA1, ONECUT1, OPA1, OPLAH, OPRM1, OR2F1, OR51B4, OR7E14P, ORC1, ORMDL3, OSBP2, OSBPL10, OSBPL3, OSBPL6, OSBPL8, OSER1, OSER1-DT, OSGEP, OSGEPL1, OSGIN1, OSM,
OSTC, OTOP2, OTOP3, OTUB1, OTUB2, OTUD3, OTUD6B, OTUD6B-AS1, OTUD7B, OTX1, OVCA2, OVGP1, OXA1L, OXA1L-DT, OXR1, OXSM, OXTR, P2RX4, P2RX6, P2RY6, P3H4, P4HA1, PA2G4, PABIR1, PACSIN2,
PADI1, PADI2, PAF1, PAFAH1B1, PAFAH1B2, PAFAH1B3, PAFAH2, PAK1IP1, PAK2, PAK4, PALB2, PALM, PALM3, PALS1, PAM16, PAN2, PANK1, PANK3, PAPOLA, PAQR4, PAQR7, PAQR9, PAQR9-AS1, PARAIL, PARD6B,
PARGP1, PARL, PARN, PARP1, PARP16, PARP2, PARPBP, PARS2, PATJ, PATZ1, PAXBP1, PAXIP1, PBK, PBRM1, PBX1, PBX3, PC, PCAT7, PCBD1, PCBD2, PCBP1-AS1, PCBP2, PCCB, PCDH15, PCDH9,
PCDHB13, PCDHB14, PCDHB6, PCDHB7, PCDHB9, PCDHGA1, PCDHGA12, PCED1A, PCF11, PCGF2, PCGF3, PCGF3-AS1, PCGF5, PCGF6, PCID2, PCK1, PCLAF, PCMT1, PCNA, PCNX1, PCNX3, PCNX4, PCNX4-DT, PCSK1, PCSK9
